Organism: Homo sapiens
Source: DoRothEA, low-confidence levels D and E
Confidence scale: A (highest, curated) to E (lowest, predicted from motifs or co-expression)

Confidence E, positive mode of regulation (455):
ABAT, ABHD15, ABHD6, ABRAXAS2, ACAD8, ACOT13, ACP2, ACTL10, ACTR8, AFG2B, AGGF1, AGPAT1, AHCY, AIMP1, AKAP1, AKAP3, ALDH6A1, ALG2, ANKEF1, ANKRD42, AP3M1, AP5M1, ARFGAP2, ARID1A, ARID5A,
ARL3, ARV1, ASF1A, ASH2L, ATG9A, ATMIN, ATPAF1, ATXN7L3B, BBS10, BBS12, BCAT2, BCDIN3D, BCKDHA, BHLHE40, BKGD, BPNT1, BRAP, BRCC3, BRF2, C14orf119, C14orf93, C1orf50, C3orf38, C6orf47, CCDC121,
CCDC71, CCNF, CDK5, CENPBD1P, CEP104, CEP76, CFAP184, CFAP68, CHAMP1, CHCHD1, CHP1, CHTF8, CINP, CLP1, CLPX, CLTA, CNOT11, CNPPD1, COA6, COG8, COIL, COPS5, COQ5, COQ6, COQ9,
CPSF2, CPSF3, CPT2, CRAMP1, CREB5, CRNKL1, CSTF1, CSTF2T, CYREN, DARS2, DBR1, DBT, DCAF11, DCAF7, DCLRE1A, DCPH1, DCTN5, DCXR, DDX20, DDX28, DFFA, DHDDS, DHTKD1, DNAAF2, DNAJA3,
DNAJC14, DNAJC19, DNAJC28, DNAL4, DOLK, DRAM2, DRG1, EDC3, EID2, EIF1AD, EIF4E2, EIF4EBP2, EMC3, EML2, ERCC2, ERCC4, EXOC8, FADD, FAM222B, FANCF, FARSA, FKBPL, FTSJ3, FXR2, GCC1,
GCDH, GEMIN4, GEMIN6, GID4, GID8, GLE1, GLMP, GMPR2, GOLPH3L, GPANK1, GPATCH3, GPN2, GPR3, GRPEL1, GRSF1, GSPT2, GSR, GTF2E1, GTF3C4, HARBI1, HECTD3, HGH1, HIF1AN, HMGCL, HPS6,
HSD17B4, HYLS1, IFT70B, IMP3, INTS12, INTS5, IRF2, ISCA2, JADE2, JAGN1, KAT14, KBTBD7, KCTD21, KEAP1, KGD4, KLHDC10, KLHL12, KNSTRN, KRT10-AS1, KRTCAP2, LCMT2, LENG9, LIAS, LMAN2, LMNA,
LRR1, LSM14B, LTA4H, LYSET, LYSMD1, MAD2L1BP, MAVS, MCAT, MEA1, MED18, MED20, MED7, MED9, METTL13, METTL18, METTL25B, MFAP1, MIEF1, MIGA2, MLX, MLYCD, MMAA, MMUT, MOCS3, MPLKIP,
MPST, MRM2, MRM3, MRPL2, MRPL30, MRPL35, MRPL44, MRPL45, MRPL46, MRPL49, MRPS11, MRPS18B, MRPS18C, MRPS2, MRPS30, MRPS31, MRPS33, MRPS9, MSRB1, MTFMT, MTHFSD, MTIF3, MTNAP1, MTRES1, NADK,
NAIF1, NBR1, NCAPD2, NCOA5, NCOA6, NDUFAF1, NDUFV3, NFS1, NIF3L1, NKAPD1, NME6, NMNAT1, NMT1, NOA1, NSL1, NUDT16L1, NUP37, NUP62, OARD1, ORAI3, OSCP1, PAFAH2, PAIP2B, PALB2, PALM2AKAP2,
PANK1, PANK2, PAOX, PARS2, PCYT2, PDP2, PDPK1, PEX11A, PEX11B, PFDN6, PGBD4, PHAF1, PHAX, PHF23, PIERCE2, PIGBOS1, PIGC, PIGF, PIGM, PIGS, PIGU, PIGV, PIP4K2C, PLAGL2, PLPBP,
PLPP6, PNPO, POLL, POLR1B, POLR3K, POP4, PPARA, PPCS, PPP1R3D, PREP, PRMT5, PRMT6, PRUNE1, PSMF1, PYGO2, PYM1, QNG1, RAB3D, RAB40C, RAD17, RAMAC, RAP1B, RBBP5, RER1, RERE,
RETREG2, RGP1, RIMOC1, RIOX1, RMND5B, RNF113A, RNF135, RNF20, RNF214, RNF34, RPAP1, RPP14, RPP25L, RPP38, RPRD2, RPUSD3, RRAGA, RRM1, RTCB, RTL10, RXRA, SAC3D1, SAMD4A, SAP18, SEC24C,
SENP8, SF3B3, SHMT1, SIRAL1, SLC25A38, SLC29A3, SLC31A2, SLC38A7, SLC39A11, SLC43A1, SLC61A1, SLC7A8, SMARCD2, SMCR8, SMG8, SMIM7, SMUG1, SNAP29, SNX1, SP1, SPHK2, SPSB2, SRD5A1, SRSF8, STARD7,
STYXL1, SUGP1, SUOX, SWI5, TACO1, TADA2B, TAF12, TAF8, TALDO1, TBC1D13, TBCC, TBL2, TCEANC2, TFIP11, TGFB3, THTPA, THYN1, TIGD2, TIGD5, TIRAP, TM7SF3, TMCO1, TMEM101, TMEM102, TMEM179B,
TMEM186, TMEM192, TMEM223, TMEM53, TMEM60, TMEM69, TMEM86A, TNPO3, TOB2, TOR2A, TPM4, TRIM13, TRIM24, TRIM32, TRIM68, TRMT10C, TRMT1L, TRMT5, TSFM, TST, TTC9C, TTI1, TTI2, TXNL4B, UBAC2,
UBE2L3, UBE2Q1, UBL4A, UMPS, UNC119B, UNC50, UNG, UTP3, VIPAS39, VPS25, VPS26C, VPS33A, VPS72, VRK3, VSIG10, WDR53, WDR5B, YTHDF2, ZBTB3, ZBTB45, ZBTB6, ZBTB7B, ZC3H10, ZDHHC16, ZDHHC3,
ZDHHC4, ZFP3, ZKSCAN5, ZNF16, ZNF174, ZNF2, ZNF232, ZNF28, ZNF319, ZNF324B, ZNF329, ZNF398, ZNF408, ZNF425, ZNF526, ZNF561, ZNF57, ZNF574, ZNF594, ZNF619, ZNF622, ZNF646, ZNF689, ZNF691, ZNF813,
ZNF830, ZNHIT3, ZSCAN29, ZSWIM1, ZSWIM3

Transcription factor: HOMEZ (homeobox and leucine zipper encoding)
